# GOBP_RECEPTOR_DIFFUSION_TRAPPING

Organism: Mus musculus
Source: MSigDB 2026.2.Mm, GO biological process

receptor diffusion trapping

Members (14):
- Rdx (radixin)
- Tspan9 (tetraspanin 9)
- Itgb1 (integrin beta 1 (fibronectin receptor beta))
- Cacng7 (calcium channel, voltage-dependent, gamma subunit 7)
- Cacng4 (calcium channel, voltage-dependent, gamma subunit 4)
- Mmp9 (matrix metallopeptidase 9)
- Cacng8 (calcium channel, voltage-dependent, gamma subunit 8)
- Shisa6 (shisa family member 6)
- Zdhhc2 (zinc finger, DHHC domain containing 2)
- Cacng3 (calcium channel, voltage-dependent, gamma subunit 3)
- Cacng2 (calcium channel, voltage-dependent, gamma subunit 2)
- Slc12a5 (solute carrier family 12, member 5)
- Itgb3 (integrin beta 3)
- Cacng5 (calcium channel, voltage-dependent, gamma subunit 5)

Exact source: GO:0098953
